GO term: nucleobase-containing compound kinase activity
Species: Arabidopsis thaliana
Database: Gene Ontology annotations
Description: Catalysis of the transfer of a phosphate group, usually from ATP or GTP, to a nucleobase, nucleoside, nucleotide or polynucleotide substrate.
Identifier: GO:0019205
Parent terms: is a kinase activity
Child terms with annotated genes: nucleoside diphosphate kinase activity (6); deoxynucleoside kinase activity (3); nucleoside kinase activity (7); deoxynucleoside phosphate kinase activity, ATP as phosphate donor (4); nucleoside monophosphate kinase activity (17); polynucleotide 5'-hydroxyl-kinase activity (4)
Aspect: molecular function
Evidence codes: IEA electronic annotation

Genes annotated directly: enables, IEA (11):
AT2G39270, ADK, AT4G25280, ADK1, AMK2, PYR6, AT3G01820, AT5G50370, AT3G60961, AT3G60180, AT5G35170

Further genes annotated to more specific terms (26):
TK1b, NDPK2, AT3G06200, AAK6, NDPK1, UKL2, AT5G11010, AT3G14890, GK-1, dNK, AT4G23900, TK1a, ZEU1, ADK2, AT3G10030, AGK2, AT3G18680, NDPK3, AT4G23895, UKL4, CLPS3, AT1G17410, CLPS5, UK/UPRT1, UKL5,
UKL3
